# positive regulation of CD4-positive alpha-beta T cell activation

Organism: Homo sapiens
Source: miEAA, miRPathDB GO Biological process mature

microRNAs (4):
hsa-miR-130a-3p, hsa-miR-200c-3p, hsa-miR-21-5p, hsa-miR-34b-5p
